# Klhl21

Organism: Mus musculus
Source: miEAA, miRTarBase mature

microRNAs (11):
mmu-miR-880-3p mmu-miR-124-3p mmu-miR-683 mmu-miR-466o-3p mmu-miR-466f-3p mmu-miR-466m-3p mmu-miR-370-3p mmu-miR-3060-3p mmu-miR-9-5p mmu-miR-31-5p mmu-miR-1933-3p
